# FAD binding

Organism: Escherichia coli K-12
Source: Gene Ontology annotations
Aspect: molecular function
Evidence codes: IBA biological aspect of ancestor; IDA direct assay; IEA electronic annotation; ISM sequence model

Binding to the oxidized form, FAD, of flavin-adenine dinucleotide, the coenzyme or the prosthetic group of various flavoprotein oxidoreductase enzymes.

Genes annotated directly (14):
- metF (5,10-methylenetetrahydrofolate reductase): enables, IDA PMID:9922232; IBA
- glpD (aerobic glycerol 3-phosphate dehydrogenase): enables, IDA PMID:340460
- frdA (fumarate reductase flavoprotein subunit): enables, IDA PMID:381310; ISM PMID:7037404
- hmp (nitric oxide dioxygenase): enables, IDA PMID:1334413; IEA; IBA
- nfeF (NADPH-dependent Fe(3(+))-chelate reductase): enables, IDA PMID:21097627; IDA PMID:22098718; IBA
- ahpF (alkyl hydroperoxide reductase, AhpF component): enables, IDA PMID:10666639
- gor (glutathione reductase (NADPH)): enables, IDA PMID:330529
- phr (deoxyribodipyrimidine photolyase): enables, IBA
- mnmC (fused tRNA 5-aminomethyl-2-thiouridylate methyltransferase and tRNA 5-aminomethyl-2-thiouridylate synthase): enables, IDA PMID:18186482
- fadH (2,4-dienoyl-CoA reductase): enables, IDA PMID:6363415
- gcl (glyoxylate carboligase): enables, IDA PMID:18176558
- murB (UDP-N-acetylenolpyruvoylglucosamine reductase): enables, IDA PMID:8448160; IEA
- fpr (flavodoxin/ferredoxin-NADP(+) reductase): enables, IDA PMID:4154078; IDA PMID:9149148
- mhpA (3-(3-hydroxyphenyl)propanoate hydroxylase): enables, IDA PMID:31811039; IEA

Genes annotated directly: enables, IEA (15):
ygcU, glcE, ubiH, paoB, xdhB, fixC, ydiJ, ubiI, glcD, ubiF, dld, ydiS, ygfM, cbrA, bluF

Identifier: GO:0071949
Synonyms: oxidized flavin adenine dinucleotide binding; oxidized flavine-adenine dinucleotide binding
Parent terms: is a flavin adenine dinucleotide binding
